# autosomal recessive Robinow syndrome 2

Organism: Homo sapiens
Source: Alliance of Genome Resources disease annotations
Evidence codes: IAGP association of genotype and phenotype

A Robinow syndrome characterized bypostnatal mesomelic short stature and relative macrocephaly as well as dysmorphic facial features, including frontal bossing, hypertelorism, prominent eyes, wide short nose with anteverted nares, and triangular mouth that has material basis in homozygous or compound heterozygous mutation in the NXN gene on chromosome 17p13.

Associated genes (1):
- NXN (nucleoredoxin): implicated, IAGP

Identifier: DOID:0060974
Synonyms: NXN-RELATED CONDITION; RRS2
Parent terms: is a autosomal recessive disease; is a Robinow syndrome
